U5 snRNA binding
Rattus norvegicus, Gene Ontology annotations

Binding to a U5 small nuclear RNA (U5 snRNA).

Identifier: GO:0030623
Parent terms: is a snRNA binding
Aspect: molecular function
Evidence codes: IBA biological aspect of ancestor; IEA electronic annotation; ISO sequence orthology

Genes annotated directly (3):
- Prpf8 (pre-mRNA processing factor 8): enables, IEA
- C3h9orf78 (similar to human chromosome 9 open reading frame 78): enables, ISO
- Eftud2 (elongation factor Tu GTP binding domain containing 2): enables, IBA
